CCDC85A (Homo sapiens): relations recorded in curated interaction databases

CCDC85A interacts with ARVCF (BioGRID) [PMID 33961781]; ASTE1 (BioGRID) [PMID 33961781]; BARD1 (BioGRID) [PMID 33961781]; BBX (BioGRID) [PMID 33961781]; CCDC85B (BioGRID) [PMID 33961781]; CCDC85C (BioGRID) [PMID 33961781]; CEP131 (BioGRID) [PMID 33961781]; CEP350 (BioGRID) [PMID 33961781]; CIBAR1 (BioGRID) [PMID 33961781]; EBF3 (BioGRID) [PMID 33961781]; FOXK1 (BioGRID) [PMID 33961781]; FOXK2 (BioGRID) [PMID 33961781]; GATD1 (BioGRID) [PMID 33961781]; GRK6 (BioGRID) [PMID 33961781]; HBS1L (BioGRID) [PMID 33961781]; HNRNPLL (BioGRID) [PMID 33961781]; JPH1 (BioGRID) [PMID 33961781]; JUN (BioGRID) [PMID 33961781]; KIF13B (BioGRID) [PMID 33961781]; LANCL2 (BioGRID) [PMID 33961781]; MAP7D3 (BioGRID) [PMID 33961781]; MDC1 (BioGRID) [PMID 33961781]; NEK2 (IntAct/BioGRID) [PMID 21900206, 33961781]; NFKBIL1 (BioGRID) [PMID 33961781]; NR3C1 (BioGRID) [PMID 31182584].
CCDC85A interacts with PARD3 (BioGRID) [PMID 33961781]; PDCD2L (BioGRID) [PMID 33961781]; PFDN1 (IntAct/BioGRID) [PMID 21900206]; PHLDB3 (BioGRID) [PMID 33961781]; PIP4K2A (BioGRID) [PMID 33961781]; PIP4K2B (BioGRID) [PMID 33961781]; PIP4K2C (BioGRID) [PMID 33961781]; PIP5K1A (BioGRID) [PMID 33961781]; PKHD1 (BioGRID) [PMID 33961781]; PKP4 (BioGRID) [PMID 33961781]; PLD1 (BioGRID) [PMID 33961781]; POU3F1 (BioGRID) [PMID 33961781]; PPP1R13B (BioGRID) [PMID 33961781]; RAB11FIP2 (BioGRID) [PMID 33961781]; RAB11FIP5 (BioGRID) [PMID 33961781]; RAB5B (BioGRID) [PMID 33961781]; RABGEF1 (BioGRID) [PMID 33961781]; RAP1A (BioGRID) [PMID 33961781]; RBM14 (BioGRID) [PMID 33961781]; RNF114 (BioGRID) [PMID 33961781]; RNF138 (BioGRID) [PMID 33961781]; RNF166 (BioGRID) [PMID 33961781]; RNF20 (BioGRID) [PMID 33961781]; RNF40 (BioGRID) [PMID 33961781]; SCAI (BioGRID) [PMID 33961781].
CCDC85A interacts with SIX1 (BioGRID) [PMID 33961781]; SRBD1 (BioGRID) [PMID 33961781]; STMN2 (IntAct/BioGRID) [PMID 21900206]; SYTL5 (IntAct/BioGRID) [PMID 32296183]; TAX1BP1 (BioGRID) [PMID 33961781]; TNKS (BioGRID) [PMID 33961781]; TNKS2 (BioGRID) [PMID 33961781]; TP53BP2 (BioGRID) [PMID 32296183, 33961781]; TPX2 (BioGRID) [PMID 33961781]; TRIP12 (BioGRID) [PMID 33961781]; VPS26C (IntAct) [PMID 35914814]; WDR54 (BioGRID) [PMID 33961781]; ZNF703 (BioGRID) [PMID 33961781]; ZNF777 (BioGRID) [PMID 33961781].